Organism: Homo sapiens
Source: Enrichr library Rummagene signatures
Set type: gene sets mined from supplementary tables of open-access papers
Resource: https://rummagene.com/

Labelled up (195):
HSPB1, PDGFD, PSMD12, CPT1A, CXCL12, NDUFA6, GANAB, UBE2N, PSPH, TNFAIP1, ACLY, RARG, CD74, ALDH2, PSMA5, SOCS1, PSME3, EIF4G1, CALU, PSMB6, UBE2NL, LTA4H, PSMD3, TSG101, TNFRSF11A,
PSMA1, CTSS, GGPS1, GPT, PSMA3, SMO, PLTP, TLR3, ISG15, CYB5R3, CTSD, NDUFS6, NDUFB6, AKR1C2, UBE2I, MMP14, AK4P3, PSMB4, NDUFAF3, TBC1D1, PSMD8, PSMD1, ABAT, XIRP2, EIF2S1,
TSPYL1, HSPA9, APH1B, PSMB7, MT2A, P4HB, CANX, PSMB2, SLC47A2, HSPA4, NUCB1, CDKN1A, TMX2, DDO, SULT1A2, CES1P1, NDUFA12, CAPN1, VCP, REEP5, JUN, RGS2, RAMP2, HMGCR, SLC12A4,
NPEPPS, CHURC1, F13A1, DCBLD1, AK4, DDR2, ADRA2A, STAT1, ABCC1, UMPS, PSMA6, LAMB1, FH, PSMD9, TDP2, DIABLO, CD276, IPO9, PLK2, LPIN1, MICU1, GGH, LIMK1, NDUFAB1, DTYMK,
HNMT, PSMB3, OCRL, MED19, PMS2, ADAM17, IPO4, SPR, TK2, VAC14, CES1, MTHFR, TSPYL6, METAP2, PNPLA3, PSMC3, SLC30A9, DDIT3, CTSB, PRMT1, SACM1L, NDUFB3, MYD88, SULT1A4, CDC42,
CMTM8, RAB27A, PSMD7, MT-CO1, ODC1, SAE1, SLC47A1, NDUFB5, PPT1, POR, MT1X, SULT1A1, CCND2, SULT1A3, PSMD13, PSMB5, IPO8, AKR1C4, HIF1AN, MDM2, IGF1, PSMB1, LAP3, ABCA1, LGALS3,
PRPS1, VDAC3, SIGMAR1, TXN2, PKM, DAPK3, RFK, PSMA2, ITPA, BAX, TMEM167A, RNPEP, HYAL2, BSG, AKR1C3, PLEKHJ1, HKDC1, PSMC2, APOE, PSMD14, IDH1, RPA1, STK36, GLO1, BMP7,
TP53, HFE, SOAT1, AKR1C1, CSNK1D, ADRM1, NDUFS4, PSMC4, TUBB6, PTEN, CES2, PIK3R3, F2RL2, TEX10, YEATS4, PSMA4, TXNDC11, MAP2K5, ALDH3A2, TXN

Set: PMC9552079-Table7.xlsx-DMvsSEGA DGIdb DEGs Up-Gene
Study: PMC9552079
